Organism: Saccharomyces cerevisiae S288C
Source: Saccharomyces Genome Database phenotype annotations

Genes whose perturbation gives this phenotype (2):
- NCW2 (Ncw2p): null, classical genetics, lyticase, hyper-resistant to cell lysis by lyticase after treatment with PHMB PMID:33945065
- PMT4 (dolichyl-phosphate-mannose-protein mannosyltransferase): null, classical genetics, lyticase, hyper-resistant to cell lysis by lyticase after treatment with PHMB PMID:33945065

Phenotype: resistance to enzymatic treatment: increased (polyhexamethylene biguanide)
Parent terms: is a resistance to enzymatic treatment: increased
